double inlet heart left ventricle
Mus musculus, Mouse Genome Informatics, Mammalian Phenotype annotations of single-gene genotypes

congenital heart defect in which both atriums are connected to the left ventricle, with a hypoplastic right ventricle often present, which may be on the opposite side of the heart

Identifier: MP:0010433
Synonyms: DILV; double inlet left ventricle
Parent terms: is a abnormal heart atrium and ventricle connection

Genes whose perturbation gives this phenotype (7):
- B9d2 (B9 protein domain 2): B9d2<tm1a(EUCOMM)Wtsi>/B9d2<tm1a(EUCOMM)Wtsi>
- Foxj1 (forkhead box J1): Foxj1<tm1.1(cre/ERT2/GFP)Htg>/Foxj1<tm1.1(cre/ERT2/GFP)Htg> PMID:37158461
- Setd5 (SET domain containing 5): Setd5<tm1a(EUCOMM)Wtsi>/Setd5<+>
- Sh3pxd2a (SH3 and PX domains 2A): Sh3pxd2a<tm1b(EUCOMM)Wtsi>/Sh3pxd2a<tm1b(EUCOMM)Wtsi>
- Shroom3 (shroom family member 3): Shroom3<Gt(ROSA53)Sor>/Shroom3<Gt(ROSA53)Sor> PMID:32511952
- Tgfb2 (transforming growth factor, beta 2): Tgfb2<tm1Doe>/Tgfb2<tm1Doe> PMID:9217007
- Tll1 (tolloid-like): Tll1<tm1Dgr>/Tll1<tm1Dgr> PMID:10331975
